Organism: Mus musculus
Source: TFLink, small- and large-scale evidence

Targets (3):
- Ikbkb (inhibitor of kappaB kinase beta)
- Nfkb1 (nuclear factor of kappa light polypeptide gene enhancer in B cells 1, p105)
- Junb (jun B proto-oncogene, AP-1 transcription factor subunit)

Transcription factor: Nr2c2 (nuclear receptor subfamily 2, group C, member 2)
